Organism: Homo sapiens
Source: Enrichr library Rummagene kinases
Set type: gene sets mined from supplementary tables of open-access papers
Resource: https://rummagene.com/

Genes (82):
ACVR2A, ADAM33, AGFG2, ANK3, ANO4, AVPR1A, BCL2L1, CD38, COL7A1, CRISPLD2, CYP7B1, DAB1, DUSP2, ELMO1, EPHB3, EPHX2, F3, FMO1, FRAS1, GABRA5, GABRE, GADD45A, GLYCTK, GPM6B, GPRC5C,
GSN, H1-3, HNRNPA2B1, HOPX, IGF1, IGSF10, IL17RC, IL17RE, IL6, KAZALD1, KCNAB1, KIT, LRFN4, MAF, MBNL2, MET, MMP17, MTUS1, MX1, MX2, NCKAP5, OLFM2, PCDH9, PDE3A, PFKL,
PI15, PLXDC2, POSTN, RAMP1, RBMS3, RC3H1, RGS20, RUNX1T1, SCN3A, SDK1, SERPINB9, SFRP2, SFRP4, SLC16A12, SLC35A3, SMPDL3A, SNRPE, SPATA13, SPOCD1, TAFA2, TBC1D1, TCF4, TERF1, TGFBR1, TLR3,
TNFRSF10A, TNFRSF10B, TNFRSF10C, TNFRSF10D, TPM2, TSPAN1, ZRANB2

Gene set: PMC6308911-mmc1.xlsx-ChEA IR IGH NGH-Unnamed 24 INSR
Study: PMC6308911
